# larval circulatory system

Organism: Drosophila melanogaster
Source: Alliance of Genome Resources curated wild-type expression
Further genes annotated only to more specific terms: 568

Tubular system of the late embryo and larva through which hemolymph flows.

Genes expressed here (36):
- Tg (Transglutaminase): (embryonic stage 13, RNA in situ); (embryonic stage 14, RNA in situ); 2 more
- CG31808 (uncharacterized protein): (embryonic stage 14, RNA in situ); (embryonic stage 13, RNA in situ); 2 more
- Atet (ABC transporter expressed in trachea): (embryonic stage 13, RNA in situ); (embryonic stage 16, RNA in situ); 2 more
- shg (shotgun): (embryonic stage 14, RNA in situ); (embryonic stage 13, RNA in situ); 2 more
- sick (sickie): (embryonic stage 16, RNA in situ); (embryonic stage 14, RNA in situ); 2 more
- tin (tinman): (embryonic stage 16, RNA in situ); (embryonic stage 13, RNA in situ); 2 more
- lt (light): (third instar larval stage, RNA in situ) PMID:9649533
- Mes2 (Mesoderm-expressed 2): (embryonic stage 16, RNA in situ); (embryonic stage 13, RNA in situ); 2 more
- RhoBTB (Rho-related BTB domain containing): (embryonic stage 15, RNA in situ); (embryonic stage 14, RNA in situ); 2 more
- Pvf2 (PDGF- and VEGF-related factor 2): (embryonic stage 15, RNA in situ); (embryonic stage 16, RNA in situ); 2 more
- Sur (Sulfonylurea receptor): (embryonic stage 14, RNA in situ); (embryonic stage 16, RNA in situ); 2 more
- mthl5 (methuselah-like 5): (embryonic stage 14, RNA in situ); (embryonic stage 13, RNA in situ); 2 more
- CG8001 (uncharacterized protein): (embryonic stage 14, RNA in situ); (embryonic stage 16, RNA in situ); 2 more
- Ect3 (Ectoderm-expressed 3): (embryonic stage 13, RNA in situ); (embryonic stage 15, RNA in situ); 2 more
- AnxB10 (Annexin B10): (embryonic stage 15, RNA in situ); (embryonic stage 13, RNA in situ); 2 more
- Tre1 (Trapped in endoderm 1): (embryonic stage 15, RNA in situ); (embryonic stage 14, RNA in situ); 2 more
- drm (drumstick): (embryonic stage 13, RNA in situ); (embryonic stage 14, RNA in situ); 2 more
- AdipoR (Adiponectin receptor): (embryonic stage 16, RNA in situ); (embryonic stage 14, RNA in situ); 2 more
- Pax (Paxillin): (embryonic stage 14, RNA in situ); (embryonic stage 13, RNA in situ); 2 more
- atos (atossa): (embryonic stage 14, RNA in situ); (embryonic stage 16, RNA in situ); 2 more
- l(1)G0196 (lethal (1) G0196): (embryonic stage 13, RNA in situ); (embryonic stage 14, RNA in situ); 2 more
- trol (terribly reduced optic lobes): (embryonic stage 14, RNA in situ); (embryonic stage 16, RNA in situ); 2 more
- Ubx (Ultrabithorax): (embryonic stage 13, RNA in situ); (embryonic stage 14, RNA in situ); 2 more
- knrl (knirps-like): (embryonic stage 16, RNA in situ); (embryonic stage 14, RNA in situ); 2 more
- Hexo2 (Hexosaminidase 2): (embryonic stage 14, RNA in situ); (embryonic stage 16, RNA in situ); 2 more
- stg (string): (embryonic stage 14, RNA in situ); (embryonic stage 16, RNA in situ); 2 more
- pnt (pointed): (embryonic stage 14, RNA in situ); (embryonic stage 15, RNA in situ); 2 more
- bero (belly roll): (embryonic stage 13, RNA in situ); (embryonic stage 14, RNA in situ); 2 more
- CG1572 (uncharacterized protein): (embryonic stage 16, RNA in situ); (embryonic stage 15, RNA in situ); 2 more
- apt (apontic): (embryonic stage 13, RNA in situ); (embryonic stage 16, RNA in situ); 2 more
- nemy (no extended memory): (embryonic stage 15, RNA in situ); (embryonic stage 13, RNA in situ); 2 more
- lin-28 (lin-28): (embryonic stage 15, RNA in situ); (embryonic stage 14, RNA in situ); 2 more
- vkg (viking): (embryonic stage 14, RNA in situ); (embryonic stage 16, RNA in situ); 2 more
- mspo (M-spondin): (embryonic stage 15, RNA in situ); (embryonic stage 16, RNA in situ); 2 more
- CG5080 (uncharacterized protein): (embryonic stage 15, RNA in situ); (embryonic stage 16, RNA in situ); 2 more
- CG4752 (uncharacterized protein): (embryonic stage 15, RNA in situ); (embryonic stage 16, RNA in situ); 2 more

Identifier: FBbt:00001664
Synonyms: embryonic/larval circulatory system
Parent terms: is a circulatory system; part of larva
Child terms with annotated genes: larval pericardial cell (98); embryonic/larval lymph gland (200); alary cell (2); embryonic/larval dorsal vessel (192); embryonic/larval hemocoel (1); embryonic/larval hemolymph (29); embryonic/larval hemocyte (248); embryonic/larval heart anchoring cell (7)
